Set: TG(22:5(4Z,7Z,10Z,13Z,16Z)/22:5(4Z,7Z,10Z,13Z,16Z)/20:4(8Z,11Z,14Z,17Z))
Species: Homo sapiens
Database: Harmonizome dataset HMDB Metabolites of Enzymes
Link: http://www.hmdb.ca/metabolites/HMDB55088
Set type: metabolite
Association: protein-metabolite associations by manual literature curation
Measurement: association by literature curation

Genes (34):
- APOA1 (apolipoprotein A1)
- APOA4 (apolipoprotein A4)
- APOA5 (apolipoprotein A5)
- APOB (apolipoprotein B)
- APOC3 (apolipoprotein C3)
- APOE (apolipoprotein E)
- CD36 (CD36 molecule (CD36 blood group))
- CEL (carboxyl ester lipase)
- CES1 (carboxylesterase 1)
- CETP (cholesteryl ester transfer protein)
- CPT1A (carnitine palmitoyltransferase 1A)
- CPT1B (carnitine palmitoyltransferase 1B)
- CPT2 (carnitine palmitoyltransferase 2)
- DGAT1 (diacylglycerol O-acyltransferase 1)
- DGAT2 (diacylglycerol O-acyltransferase 2)
- LIPA (lipase A, lysosomal acid type)
- LIPC (lipase C, hepatic type)
- LIPE (lipase E, hormone sensitive type)
- LIPF (lipase F, gastric type)
- LIPG (lipase G, endothelial type)
- LPL (lipoprotein lipase)
- MGLL (monoglyceride lipase)
- MOGAT1 (monoacylglycerol O-acyltransferase 1)
- MOGAT2 (monoacylglycerol O-acyltransferase 2)
- MOGAT3 (monoacylglycerol O-acyltransferase 3)
- MTTP (microsomal triglyceride transfer protein)
- P4HB (prolyl 4-hydroxylase subunit beta)
- PLB1 (phospholipase B1)
- PNLIP (pancreatic lipase)
- PNLIPRP1 (pancreatic lipase related protein 1)
- PNLIPRP2 (pancreatic lipase related protein 2 (gene/pseudogene))
- PNPLA3 (patatin like domain 3, 1-acylglycerol-3-phosphate O-acyltransferase)
- PNPLA4 (patatin like domain 4, phospholipase and triacylglycerol lipase)
- SLC27A1 (solute carrier family 27 member 1)
